Gene set: PMC3145766-pone.0022856.s007.xlsx-Down-reg-overrep-bp-BINGO-Unnamed 188
Species: Homo sapiens
Database: Enrichr library Rummagene signatures
Study: PMC3145766
Set type: gene sets mined from supplementary tables of open-access papers
Resource: https://rummagene.com/

Labelled down (10):
CLIC6, CREG1, FBXO46, GREM1, KLHL3, LAMC2, MPRIP, PROM1, SIX4, TMEM88
